Organism: Homo sapiens
Source: Human Phenotype Ontology gene annotations

Genes with this phenotype in their diseases (1):
- TBC1D7 (TBC1 domain family member 7): macrocephaly/megalencephaly syndrome, autosomal recessive (OMIM:248000)

Phenotype: Adrenal medullary hypoplasia
Developmental hypoplasia of the adrenal medulla.
Identifier: HP:0008239
Synonyms: Small adrenal medulla
Parent terms: is a Adrenal hypoplasia
